Disease: obesity due to leptin receptor gene deficiency
Species: Homo sapiens
Database: GenCC gene-disease validity submissions
Identifier: MONDO:0013992

Genes (1):
- LEPR (leptin receptor): strong (autosomal recessive, Genomics England PanelApp); strong (autosomal recessive, Labcorp Genetics (formerly Invitae)) PMID:23616257 PMID:24319006; supportive (autosomal recessive, Orphanet) PMID:9537324 PMID:17229951; strong (autosomal recessive, PanelApp Australia) PMID:17229951 PMID:29545012
